GO term: lamellipodium morphogenesis
Species: Canis lupus familiaris
Database: Gene Ontology annotations
Description: A process that is carried out at the cellular level and in which the structure of a lamellipodium is organized.
Identifier: GO:0072673
Parent terms: is a lamellipodium organization; is a plasma membrane bounded cell projection morphogenesis
Aspect: biological process
Evidence codes: IBA biological aspect of ancestor; IEA electronic annotation

Genes annotated directly (3):
- ITGB1 (integrin subunit beta 1): involved in, IEA
- MYO9B (myosin IXB): involved in, IBA; IEA
- WASF1 (WASP family member 1): involved in, IEA
